Organism: Homo sapiens
Source: Harmonizome dataset GAD Gene-Disease Associations
Set type: disease
Association: gene-disease associations curated from genetic association studies
Measurement: genetic association by data aggregation from genome-wide association and other genetic association studies

Genes (30):
- CYP3A4 (cytochrome P450 family 3 subfamily A member 4)
- TGFB1 (transforming growth factor beta 1)
- NOS3 (nitric oxide synthase 3)
- CTLA4 (cytotoxic T-lymphocyte associated protein 4)
- CYP3A5 (cytochrome P450 family 3 subfamily A member 5)
- IL10 (interleukin 10)
- CCR2 (C-C motif chemokine receptor 2)
- FCGR2A (Fc gamma receptor IIa)
- PTPRC (protein tyrosine phosphatase receptor type C)
- MTRR (5-methyltetrahydrofolate-homocysteine methyltransferase reductase)
- CD40LG (CD40 ligand)
- ABCB1 (ATP binding cassette subfamily B member 1)
- CD14 (CD14 molecule)
- HLA-C (major histocompatibility complex, class I, C)
- HLA-B (major histocompatibility complex, class I, B)
- FAS (Fas cell surface death receptor)
- GNB3 (G protein subunit beta 3)
- IL6 (interleukin 6)
- HLA-DQB1 (major histocompatibility complex, class II, DQ beta 1)
- IL2 (interleukin 2)
- TPMT (thiopurine S-methyltransferase)
- IFNG (interferon gamma)
- HLA-DRB1 (major histocompatibility complex, class II, DR beta 1)
- MTHFR (methylenetetrahydrofolate reductase)
- TNF (tumor necrosis factor)
- HLA-A (major histocompatibility complex, class I, A)
- CCR5 (C-C motif chemokine receptor 5)
- IL1R1 (interleukin 1 receptor type 1)
- ACE (angiotensin I converting enzyme)
- UGT1A9 (UDP glucuronosyltransferase family 1 member A9)

Set: kidney transplant complications
disease cluster belonging to disease group immune (Genetic Association Database)
